Gene list: BRD4-C (BRD4)
Species: Homo sapiens
Database: Harmonizome dataset NURSA Protein Complexes
Set type: protein complex
Association: protein-protein complex associations by identification of protein in complex recovered using IP-MS
Measurement: protein complex by immuno-precipitation followed by mass spectrometry

Genes (163):
ABCA2, ACTB, ACTL6A, AFG2B, ALDH18A1, ARMC12, ATAD5, ATRNL1, BICRA, BRD4, C4A, CBR1, CCAR2, CCNT1, CD2AP, CDK9, COQ6, CSE1L, CYP2W1, DCD, DDX39A, DDX5, DKC1, DLGAP1, DSP,
EEF1A1, EIF4A1, EIF4A3, ERH, EXOSC10, EXOSC3, EXOSC6, EZR, FEN1, FHL3, FLNA, GATAD2A, GATAD2B, GSTM2, GTF2I, H1-2, H2AC12, H2BC13, H2BC21, H4C1, HDAC1, HNRNPK, HNRNPM, HNRNPU, HP1BP3,
HRG, HSP90AB1, HSPA1A, HSPA1L, HSPA5, HSPA6, HSPA8, HSPB1, INO80, INO80E, INTS1, INTS6, INTS7, KDM1A, KDM1B, KHDRBS1, LMNA, MAD1L1, MAD2L2, MATR3, MDC1, MED30, MKI67, MT1M, MT3,
MTA2, MYH9, MYL12B, MYL6, NEK10, NFRKB, NFYA, NOLC1, NSD2, NSD3, NUCLEOLIN, NUMA1, OSBPL3, PBRM1, PCBP1, PCBP2, PLEC, POLDIP3, POLQ, PRKDC, PRPF19, PRPF40A, PWWP2B, RAB37, RBBP4,
RBM25, RBM39, RFC1, RFC2, RFC3, RFC4, RFC5, RIF1, RPA1, RPL11, RPL12, RPL13, RPL17, RPL22, RPL23A, RPL27, RPL3, RPL31, RPL7, RPL7A, RPL8, RPLP2, RPS13, RPS14, RPS15A,
RPS18, RPS19, RPS25, RPS3A, RPS4Y1, RPS8, RSF1, RUVBL1, RUVBL2, SFPQ, SLTM, SMARCA2, SMARCA4, SMARCA5, SMARCC1, SMARCD1, SRP9, ST13, SUPT16H, TARDBP, TBC1D10C, TMPO, TOP1, TOP2A, TOP2B,
TRIM21, TSPYL2, TUBA1C, TUBB, TXN, UBC, UBQLN1, XRCC5, XRCC6, ZMYND8, ZNF592, ZNF687, ZSWIM9
